# including

Organism: Homo sapiens
Source: Harmonizome dataset GeneRIF Biological Term Annotations
Set type: biological term
Association: gene-biological term associations from literature-supported statements describing functions of genes
Measurement: association by literature curation

Genes (2110):
ABCA1, ABCA12, ABCA13, ABCA3, ABCB1, ABCB11, ABCB6, ABCC10, ABCC2, ABCC3, ABCC4, ABCC8, ABCD1, ABCE1, ABCG2, ABHD12, ABHD4, ABHD5, ABL1, ACE, ACHE, ACKR3, ACO1, ACOX3, ACP2,
ACP3, ACSS2, ACTA1, ACTA2, ACTN3, ACVRL1, ADAM10, ADAM12, ADAM15, ADAM17, ADAM33, ADAMTS15, ADAMTS19, ADCY8, ADCYAP1, ADCYAP1R1, ADGRE5, ADH1B, ADIPOQ, ADIPOR1, ADIPOR2, ADM, ADNP, ADORA2A, ADRB1,
ADRB2, AGER, AGT, AGTR1, AHR, AICDA, AIP, AKT1, AKT2, ALB, ALDH1A1, ALDH1A2, ALDH2, ALK, ALMS1, ALOX15, ALOX5, ALPI, ALS2, AMFR, AMHR2, AMY1A, ANGPT1, ANGPT2, ANGPT4,
ANGPTL2, ANGPTL3, ANGPTL4, ANGPTL5, ANK1, ANK3, ANO1, ANO10, ANP32A, ANP32CP, ANTXR1, ANXA1, ANXA10, ANXA2, ANXA4, ANXA7, AOC3, AP3M2, AP4M1, APAF1, APC, APC2, APCS, APEX1, APOA1,
APOA5, APOB, APOBEC3B, APOBEC3G, APOC3, APOE, APOH, APP, APTX, AQP2, AQP4, AR, ARHGAP32, ARHGAP45, ARHGDIB, ARID1A, ARID1B, ARL2BP, ARL4A, ARX, AS3MT, ASCL1, ASGR1, ASGR2, ASH1L,
ASIC3, ASPN, ASS1, ASXL1, ATF3, ATF4, ATG12, ATG16L2, ATG5, ATG9A, ATL1, ATM, ATOH1, ATP13A2, ATP1A1, ATP1A2, ATP2A2, ATP2B4, ATP7A, ATP7B, ATP8B1, ATPAF2, ATR, ATRX, ATXN2,
ATXN3, AURKA, AURKB, AVP, AVPR2, AXL, AZGP1, AZU1, B4GALNT2, BACE1, BACE2, BACH2, BAD, BAG3, BAK1, BAP1, BARD1, BAX, BCAR1, BCHE, BCKDK, BCL10, BCL11A, BCL11B, BCL2,
BCL2L1, BCL3, BCL6, BCR, BDNF, BGLAP, BHLHA15, BHMT, BID, BIN1, BIRC2, BIRC5, BIRC7, BMAL1, BMF, BMI1, BMP2, BMP3, BMP4, BMPR1A, BMPR2, BNC2, BNIP3L, BPIFA1, BRAF,
BRCA1, BRCA2, BRD3, BRD4, BRD7, BSG, BST2, BTBD10, BTD, BTG2, BTK, BUB1B, C3, C5, C5AR1, C9orf72, CA12, CA7, CA8, CA9, CACNA1A, CACNA1G, CACNA1H, CACNA1S, CADM1,
CAGE1, CALM1, CALR, CAMK2A, CAMP, CAPG, CAPN1, CAPN2, CAPN3, CARD10, CARD8, CARTPT, CASP2, CASP3, CASP6, CASP7, CASP8, CASP9, CASQ2, CASR, CASS4, CAT, CAV1, CAV3, CBFB,
CBL, CBLB, CBS, CBX3, CBX5, CBX8, CBY1, CCDC26, CCDC62, CCL11, CCL2, CCL27, CCN1, CCN2, CCNB1, CCND1, CCND3, CCNDBP1, CCNG2, CCR2, CCR4, CCR5, CCR6, CCR7, CD14,
CD24, CD247, CD248, CD274, CD28, CD2AP, CD300LF, CD34, CD4, CD40, CD40LG, CD44, CD55, CD59, CD63, CD82, CD8A, CD9, CD93, CDC16, CDC23, CDC25B, CDC25C, CDC37, CDC42,
CDC73, CDCA5, CDCP1, CDH1, CDH13, CDH2, CDH5, CDK1, CDK2, CDK4, CDK5, CDK8, CDKAL1, CDKL5, CDKN1A, CDKN1B, CDKN2A, CDKN2B, CDX2, CDY1, CEACAM1, CEBPB, CELF2, CEP55, CETP,
CFH, CFI, CFLAR, CFTR, CHAT, CHEK1, CHEK2, CHFR, CHGA, CHM, CHORDC1, CHRM1, CHRM2, CHRM4, CHRNA4, CHRNA5, CHRNB2, CHTF18, CHTOP, CHUK, CIITA, CITED1, CKAP4, CKB, CKMT1A,
CLCA1, CLCA2, CLCN1, CLCN5, CLCN7, CLDN1, CLDN4, CLDN7, CLDND1, CLEC4E, CLECL1, CLSPN, CLU, CMA1, CNBP, CNGA3, CNGB3, CNP, CNR1, CNTNAP2, COL10A1, COL11A1, COL18A1, COL1A1, COL1A2,
COL25A1, COL3A1, COL4A1, COL4A2, COL4A5, COL5A1, COL6A3, COL7A1, COL8A2, COLEC12, COMMD1, COMT, COQ2, COQ8A, CPN1, CPS1, CR2, CRB1, CREB1, CREBBP, CRH, CRK, CRLF2, CRP, CRTAC1,
CRX, CRYAA, CSF2, CSF3, CSF3R, CSK, CSNK2A1, CSNK2B, CST3, CSTB, CTAG1B, CTCF, CTCFL, CTH, CTLA4, CTNNB1, CTNND1, CTNS, CTSB, CTSC, CTSK, CTTN, CUL3, CUL4A, CUL4B,
CUL7, CX3CL1, CXCL1, CXCL10, CXCL12, CXCL13, CXCL8, CXCR1, CXCR2, CXCR3, CXCR4, CXCR5, CYCS, CYLD, CYP19A1, CYP1A1, CYP21A2, CYP26B1, CYP2A6, CYP2C19, CYP2C9, CYP2D6, CYP2E1, CYP3A4, CYP46A1,
CYP4F11, CYP4F2, CYP4V2, DAG1, DAXX, DBH, DCAF12L1, DCAF12L2, DCAF8L1, DCK, DCLRE1C, DCN, DCP2, DCPS, DCTN1, DCUN1D1, DDC, DDR2, DDX17, DDX3X, DDX5, DDX54, DDX6, DEFB1, DEFB103A,
DEFB103B, DEFB4A, DEPP1, DES, DFFB, DGAT1, DGAT2, DHRS2, DIABLO, DIAPH1, DICER1, DIO2, DIRAS3, DISC1, DKC1, DKK1, DKK3, DLK1, DLL4, DLX6, DMBT1, DMC1, DMD, DMRT1, DNAJB11,
DNASE1, DNASE1L1, DNASE1L2, DNASE2, DNM1, DNMT1, DNMT3A, DNMT3B, DPP4, DPYD, DRD1, DRD2, DRD3, DRD4, DROSHA, DSG2, DTNA, DTNBP1, DYM, DYNC1H1, DYNLT2, DYRK1A, DYSF, E2F1, E2F2,
E2F3, E2F7, EBAG9, ECE1, ECM1, EDA, EDAR, EDC3, EDN1, EDNRB, EED, EEF1A1, EEF2K, EFCAB6, EFEMP1, EFHD1, EFNA1, EGF, EGFR, EGLN1, EGLN2, EGR1, EHMT2, EIF2AK2, EIF2AK3,
EIF3A, EIF4E, EIF4G1, ELAC2, ELAVL1, ELF1, ELF3, EMD, EMX2, EN1, ENC1, ENDOG, ENG, ENO1, ENO2, ENPEP, ENPP1, ENSA, ENTPD1, EP300, EPAS1, EPB41L3, EPCAM, EPHA10, EPHA2,
EPHA5, EPHB2, EPOR, ERAP1, ERAP2, ERBB2, ERBB4, ERBIN, ERG, ERMAP, ESR1, ESR2, ESRRA, ESRRB, ESYT2, ETFDH, ETV1, ETV6, EVC2, EWSR1, EXO1, EXOG, EYS, EZH2, F10,
F2, F2R, F2RL1, F3, F5, F9, FA2H, FADD, FALEC, FAM120C, FANCL, FAP, FAS, FBLN1, FBN1, FBN2, FBXO25, FBXO30, FBXO7, FBXW10, FBXW7, FCGR2A, FCGR3A, FCGRT, FCMR,
FCRL3, FERMT1, FERMT3, FFAR3, FGA, FGB, FGD5, FGF1, FGF2, FGF21, FGF23, FGF3, FGF4, FGFR1, FGFR2, FGFR3, FGG, FH, FHIT, FHL1, FHL2, FKBP5, FLG, FLNA, FLT1,
FLT3, FLT3LG, FMO3, FMOD, FMR1, FN1, FOLR1, FOS, FOXA1, FOXA2, FOXC1, FOXG1, FOXH1, FOXL2, FOXO1, FOXP1, FOXP2, FOXP3, FPR1, FPR2, FSCN1P1, FSHB, FSHR, FST, FTO,
FTSJ1, FUS, FUT1, FUT2, FUT2BP, FUT3, FXN, FXYD3, FXYD5, FZD4, FZD5, G3BP1, G6PC2, G6PC3, GAA, GAB2, GABRA1, GABRA2, GADD45A, GADD45B, GALNS, GALNT2, GALNT3, GATA1, GATA3,
GATA4, GATA6, GBA1, GBA2, GBE1, GCA, GCG, GCH1, GCK, GCKR, GCM2, GDE1, GDF15, GDF9, GDNF, GEMIN2, GFAP, GFI1B, GGCX, GGT1, GGT2P, GH1, GHR, GHRL, GHRLOS,
GHSR, GJA1, GJB1, GJB2, GJB3, GJB6, GJC1, GJD2, GLA, GLI1, GLI2, GLI3, GLP1R, GLRA1, GLRX2, GLRX3, GLTP, GLUL, GNAI2, GNAO1, GNAS, GNB1, GNB3, GNE, GNG3,
GNPNAT1, GNPTAB, GNPTG, GNRH1, GNRHR, GNRHR2, GOT1, GP1BA, GP6, GPBAR1, GPC5, GPER1, GPHA2, GPHN, GPR148, GPR37, GPR4, GPR42, GPR55, GPR65, GPRASP1, GPS2, GPSM1, GPSM3, GRHL2,
GRIN1, GRIN2A, GRK1, GRK6, GRN, GSK3B, GSN, GSTM1, GSTP1, GSTT1, GTF2A1, GZMB, H19, H3C14, H4C16, HABP2, HAMP, HAVCR1, HAVCR2, HAX1, HBA1, HBA2, HBB, HCAR2, HCCS,
HCN2, HCRT, HCRTR1, HDAC1, HDAC2, HDAC4, HDGF, HELLS, HERC2, HERPUD1, HES1, HES5, HEXIM1, HEY1, HEY2, HFE, HGF, HHEX, HHIP, HIBCH, HIF1A, HIP1, HK2, HLA-A, HLA-B,
HLA-DQA1, HLA-DQB1, HLA-DRB1, HLA-E, HLA-G, HLCS, HLF, HMGA1, HMGB1, HMGCR, HMMR, HMOX1, HMOX2, HNF1A, HNF1B, HNF4A, HNRNPU, HOXA9, HOXA@, HOXB4, HPRT1, HPS6, HPSE, HPX, HR,
HRAS, HRH4, HRK, HS6ST1, HS6ST2, HSD17B10, HSD17B12, HSD17B4, HSF2, HSP90AA1, HSP90AB1, HSPA4, HSPA5, HSPA7, HSPB1, HSPB2, HSPB8, HTR1A, HTR2B, HTR2C, HTRA1, HTRA2, HTT, HYAL1, ICAM1,
ICOS, ID2, IDE, IDH1, IDH2, IDO1, IDUA, IFI16, IFIH1, IFIT1, IFITM1, IFITM2, IFITM3, IFN1@, IFNA1, IFNG, IFNGR1, IFNL3, IGF1, IGF1R, IGF2, IGF2BP2, IGF2R, IGFBP1, IGFBP2,
IGFBP3, IGFBP5, IHH, IKBKB, IKBKE, IKBKG, IL10, IL11, IL12B, IL13, IL13RA2, IL15, IL15RA, IL17A, IL18, IL1A, IL1B, IL1RAP, IL2, IL22RA2, IL23R, IL24, IL2RA, IL31, IL33,
IL4, IL4R, IL6, IL6R, IL6ST, IL7, IL7R, ILF3, ING1, INHBA, INPP5B, INS, INSIG1, INSL3, IP6K1, IP6K2, IPO7, IQCB1, IQGAP1, IRAK1, IRF1, IRF3, IRF4, IRF8, IRS1,
IRS2, IRS3P, ISL1, ITGA4, ITGA6, ITGAE, ITGAM, ITGAV, ITGB1, ITGB2, ITGB3, ITGB4, ITGB5, ITPA, JAK1, JAK2, JAK3, JAKMIP1, JAM3, JARID2, JUN, KALRN, KAT5, KCNA3, KCNA5,
KCNH2, KCNJ11, KCNJ5, KCNK4, KCNQ1, KDM1A, KDM2A, KDM4B, KDM8, KDR, KDSR, KEAP1, KIAA0319, KIF11, KIF2C, KIF4A, KIF5A, KIR2DL2, KIR2DL4, KIR2DL5A, KIR2DS1, KISS1, KISS1R, KIT, KITLG,
KLF1, KLF15, KLF2, KLF3, KLF4, KLF5, KLF6, KLK1, KLK11, KLK13, KLK14, KLK2, KLK3, KLRK1, KMT2A, KMT2C, KMT5A, KRAS, KRT14, KRT2, KRT20, KRT7, KRT71, KRTAP5-2, KSR2,
L1CAM, L2HGDH, LACRT, LAG3, LAMB2, LAMP1, LAMP2, LATS1, LATS2, LBP, LCK, LCN2, LCT, LDHA, LDLR, LEF1, LEP, LEPQTL1, LEPR, LGALS1, LGALS3, LGALS3BP, LGALS8, LGALS9, LHB,
LHCGR, LHX4, LIF, LIG4, LILRB1, LIN28B, LITAF, LMBR1, LMNA, LMO7, LNPEP, LNX1, LONP1, LOX, LPAR1, LRP1, LRP1B, LRP4, LRP5, LRP6, LRRK2, LTA, LTB4R2, LTBR, LUC7L3,
LUM, LY9, LYL1, LYN, LYVE1, LZTS2, MACROH2A1, MAD2L1, MAFA, MAFB, MAG, MAGEA3, MAGEL2, MALT1, MAP2K1, MAP2K2, MAP2K4, MAP3K11, MAP3K14, MAP3K20, MAP3K3, MAP3K5, MAP3K7, MAPK1, MAPK14,
MAPK3, MAPK8, MAPKAP1, MAPKAPK2, MAPT, MARVELD2, MASTL, MATR3, MBL2, MBOAT4, MBP, MC1R, MC2R, MC3R, MC4R, MCCC1, MCCC2, MCHR1, MCL1, MCM6, MDM2, ME2, MECP2, MED12, MED19,
MED28, MEF2A, MEF2C, MEFV, MELK, MELTF, MEN1, MEST, MET, MFN1, MFN2, MGLL, MGMT, MIA3, MICA, MICB, MIEN1, MIF, MIP, MIR100, MIR106B, MIR10B, MIR125A, MIR125B1, MIR126,
MIR128-1, MIR137, MIR138-1, MIR138-2, MIR145, MIR146A, MIR155, MIR17, MIR181A1, MIR181B1, MIR185, MIR192, MIR196A2, MIR200A, MIR200B, MIR200C, MIR203A, MIR20A, MIR21, MIR214, MIR223, MIR23B, MIR26A1, MIR27B, MIR29C,
MIR30A, MIR30D, MIR328, MIR34A, MIR363, MIR429, MIR486-1, MIR512-1, MIR93, MIR99A, MIRLET7A1, MIRLET7B, MITF, MKNK1, MKRN1, MKS1, MLF1, MLH1, MLH3, MLLT3, MMAB, MME, MMP1, MMP11, MMP13,
MMP14, MMP2, MMP3, MMP7, MMP9, MOBP, MOCS1, MOCS2, MOG, MPL, MPO, MRE11, MRPL10, MRTFB, MS4A1, MSH2, MSLN, MSLNL, MST1R, MSX1, MT-ND5, MT-TI, MT1E, MTHFR, MTM1,
MTOR, MTRR, MUC1, MUC16, MUC2, MUC4, MUC5AC, MUC6, MUTYH, MX1, MYBBP1A, MYBL2, MYC, MYCN, MYH11, MYH7, MYO15A, MYO18B, MYO5A, MYO7A, MYOD1, MZB1, NAA10, NAA11, NAA15,
NAA25, NAA50, NADK2, NANOG, NAP1L1, NAP1L2, NAP1L4, NAT2, NAV3, NBAS, NBN, NCAM1, NCKAP1L, NCOA3, NCOR2, NDFIP1, NDRG2, NDUFC2, NEDD4L, NEDD9, NEFL, NEGR1, NEIL3, NEK2, NELL1,
NES, NET1, NEU3, NEWENTRY, NF1, NFAT5, NFE2L1, NFE2L2, NFIB, NFKB1, NGF, NGFR, NHEJ1, NIPAL4, NIPBL, NKX2-1, NKX2-2, NLGN3, NLRP3, NME1, NNMT, NOD2, NODAL, NOS1, NOS2,
NOS3, NOTCH1, NOTCH2, NOTCH4, NPC1, NPC2, NPM1, NPPB, NPTX2, NPY, NR1D1, NR1H3, NR1I2, NR1I3, NR2E1, NR2E3, NR2F1, NR2F2, NR2F6, NR3C1, NR3C2, NR4A1, NR4A2, NR5A2, NRG1,
NRG3, NRG4, NRP1, NRP2, NRTN, NRXN1, NSD1, NSD2, NSD3, NT5C2, NTF4, NTN1, NTRK1, NTRK2, NUCB2, NUCLEOLIN, NUDT1, NUDT16, NUMA1, NUMBL, OAS1, OCRL, OFD1, OLFM3, OLFM4,
OLIG1, OLIG2, OMD, OPA1, OPA3, OPN4, OPRD1, OPRM1, OPTN, ORAI1, ORC1, ORMDL3, OTC, OTX2, OXTR, P2RX4, P2RX7, P2RY14, PABPC1L, PABPN1, PAF1, PAG1, PAH, PAK2, PAK4,
PARK7, PARP1, PARP14, PAWR, PAX2, PAX6, PAX8, PBRM1, PCBP1, PCBP2, PCDH11X, PCDH11Y, PCM1, PCOLCE, PCSK9, PDCD1, PDCD10, PDCD6IP, PDE4D, PDE6C, PDE7A, PDGFB, PDGFD, PDGFRB, PDLIM4,
PDYN, PDZD8, PEA15, PEAK1, PEBP1, PER3, PEX26, PEX7, PFKFB3, PGF, PGR, PHB1, PHF8, PHLDB1, PI3, PI4KA, PIAS3, PIDD1, PIGR, PIK3C3, PIK3CA, PIK3CG, PIK3R1, PIK3R2, PIK3R3,
PIM1, PIN1, PIN4, PINK1, PITX1, PKD1, PKD2, PKLR, PKM, PKP2, PLA2G6, PLA2R1, PLAG1, PLAGL1, PLAT, PLAUR, PLCB3, PLCZ1, PLD2, PLEKHA7, PLG, PLK1, PLN, PLP1, PLPP5,
PLTP, PMCH, PMEPA1, PMF1, PML, PMP2, PMP22, PMS2, PNN, POLB, POLH, POLL, POLR2A, POMC, POMT2, PON1, PON2, POR, POU1F1, POU2F1, POU5F1, PPARA, PPARD, PPARG, PPARGC1A,
PPIA, PPP1CB, PPP2R1A, PPP2R2A, PPP3CA, PPP3R1, PPT1, PRAF2, PRDM1, PRKAA1, PRKAR1A, PRKCA, PRKCD, PRKCE, PRKCG, PRKCH, PRKCI, PRKCSH, PRKCZ, PRKDC, PRKN, PRL, PRMT1, PRMT5, PRNP,
PROC, PRODH, PROK1, PROM1, PROP1, PROS1, PROZ, PRPF31, PRPF8, PRPH2, PRPS1, PRRT2, PRSS56, PSEN1, PSEN2, PSIP1, PSMA3, PSMD3, PTAFR, PTEN, PTGER4, PTGES, PTGIR, PTGS1, PTGS2,
PTH, PTH1R, PTHLH, PTK2, PTK6, PTP4A3, PTPA, PTPN1, PTPN11, PTPN6, PTPRA, PTPRC, PTPRD, PTPRZ1, PTTG1, PTX3, PVALB, PVT1, PWP1, PXN, PYCR1, QSOX1, RAB14, RAB24, RAB26,
RAB27A, RAB39B, RAB3A, RAB3D, RAB6A, RABEP2, RAC1, RAC2, RAD51, RAD9A, RAF1, RAN, RAP2B, RAPGEF4, RASD1, RASGRP4, RASSF1, RB1, RBFOX1, RBFOX2, RBL2, RBM4, RBM5, RBP2, RBP4,
RBPJ, RCAN1, RCN1, RCN2, RDH5, RECQL4, REEP1, REG1A, RELA, REM2, REN, REST, RET, RETN, RFC1, RFX4, RHBDL2, RHCE, RHD, RHOA, RHOB, RHOC, RHOD, RHOH, RICTOR,
RIGI, RIPOR2, RIT1, RLN3, RMRP, RNASE1, RNASEK, RNASEL, RNPS1, RNU4ATAC, ROBO1, ROCK1, ROR2, RORA, RP1L1, RPA1, RPE65, RPL11, RPL35A, RPS13, RPS17, RPS19, RPS26, RPS3, RPS6KA1,
RPS6KA3, RPS6KB1, RPS6KB2, RPTOR, RRM2B, RS1, RSPO2, RSPO3, RTEL1, RTN3, RTN4, RUNX1, RUNX1T1, RUNX2, RUNX3, RUVBL1, RUVBL2, RXFP2, RXRA, RYR1, RYR2, RYR3, S100A4, S100A7, S100A8,
S100A9, S100P, S1PR2, SALL4, SATB2, SBDS, SCAF4, SCARA5, SCARB1, SCGB3A1, SCLY, SCN1A, SCN2A, SCN5A, SCN9A, SCNN1A, SCO2, SCYL1, SDHB, SDHD, SEC63, SELENOP, SELL, SELPLG, SEMA3B,
SEMA4D, SEPTIN11, SEPTIN4, SERPINA1, SERPINA3, SERPINA5, SERPINA6, SERPINB1, SERPINB4, SERPINC1, SERPIND1, SERPINE1, SERPINF1, SERPING1, SETD2, SETX, SFN, SFRP2, SFRP4, SFTPA1, SFTPA2, SFTPB, SFTPC, SFTPD, SGCA,
SGCE, SGK1, SGMS1, SGMS2, SH2B1, SH2D1A, SH3PXD2A, SHBG, SHC1, SHH, SHOX, SIGLEC11, SIN3A, SIRT1, SIRT3, SIRT5, SIVA1, SIX3, SLC10A2, SLC11A2, SLC12A3, SLC12A5, SLC16A6, SLC18A3, SLC19A1,
SLC22A1, SLC22A11, SLC22A12, SLC22A4, SLC22A8, SLC23A2, SLC25A15, SLC25A25, SLC25A3, SLC26A3, SLC26A4, SLC27A3, SLC27A4, SLC2A1, SLC2A2, SLC2A3, SLC2A4, SLC2A9, SLC31A1, SLC34A1, SLC38A5, SLC40A1, SLC44A1, SLC45A2, SLC5A1,
SLC5A5, SLC6A15, SLC6A17, SLC6A3, SLC6A4, SLC7A11, SLC7A3, SLC9A1, SLC9A3, SLCO1B1, SLCO1B3, SLCO2B1, SLX4, SMAD2, SMAD4, SMAD7, SMARCA2, SMARCB1, SMARCE1, SMC2, SMC4, SMG1, SMN1, SMN2, SMPD2,
SMTNL2, SMURF2, SNAI1, SNAI2, SNCA, SNCB, SNW1, SNX10, SNX29, SNX8, SOAT2, SOD1, SOD2, SORL1, SORT1, SOS1, SOX18, SOX2, SOX9, SP1, SP100, SP3, SPAM1, SPANXB1, SPANXC,
SPAST, SPG11, SPINK1, SPINT2, SPINT3, SPN, SPOCK2, SPOP, SPPL3, SPTBN2, SQLE, SQSTM1, SRC, SREBF1, SRGAP1, SRRM2, SSBP2, SSTR1, ST3GAL6, ST6GALNAC3, STAR, STAT1, STAT3, STAT4, STAT5A,
STAT5B, STEAP4, STIM1, STK11, STK24, STK26, STK39, STKLD1, STMN1, STRA6, STUB1, SUCLG1, SUFU, SULF1, SULF2, SULT1A1, SULT1A2, SULT1A3, SUMF1, SUMO1, SUMO2, SUMO3, SURF1, SUZ12, SVIP,
SYK, SYNPO, SYT14, SYVN1, TAC1, TAF15, TAF9, TAFAZZIN, TARDBP, TARP, TAS2R38, TATDN2, TBK1, TBL1XR1, TBL2, TBP, TBX1, TBX21, TBX3, TCF12, TCF3, TCF7L2, TCN2, TCOF1, TEK,
TELO2, TENM4, TERC, TERF2, TERF2IP, TERT, TET1, TET2, TF, TFAP2A, TFAP2B, TFDP3, TFE3, TFF1, TFF3, TFPI2, TFR2, TFRC, TGFB1, TGFB2, TGFB3, TGFBI, TGFBR1, TGFBR2, TGFBR3,
TGM1, TGM2, TGM6, THADA, THAP1, THBS1, THBS2, THBS4, THRA, THRB, TIMP1, TIMP2, TIRAP, TJP2, TK1, TK2, TLR10, TLR2, TLR3, TLR4, TLR5, TLR8, TLR9, TMCO1, TMEM126A,
TMEM18, TMEM26, TMEM67, TMLHE, TMSB4X, TNC, TNF, TNFAIP3, TNFRSF10A, TNFRSF10B, TNFRSF11A, TNFRSF11B, TNFRSF13B, TNFRSF14, TNFRSF1A, TNFRSF4, TNFRSF6B, TNFRSF9, TNFSF10, TNFSF11, TNFSF12, TNFSF13B, TNFSF14, TNFSF15, TNFSF9,
TNK2, TNKS, TNNT2, TOB1, TOM1L2, TOMM5, TOMM6, TOMM7, TOP3B, TOPBP1, TOX, TP53, TP63, TP73, TPH1, TPH2, TPM3, TPMT, TPR, TPSD1, TRADD, TRAF2, TRAP1, TRAPPC2B, TRD,
TREH, TRIB1, TRIB2, TRIB3, TRIM25, TRIM27, TRIM28, TRIM31, TRIM4, TRIM5, TRO, TRPM7, TRPM8, TRPS1, TRPV1, TRPV4, TRPV6, TSC1, TSC2, TSG101, TSHR, TSLP, TSPYL2, TTC9, TTN,
TTR, TUBB3, TUBG1, TUBGCP5, TUT1, TWIST1, TWNK, TXNIP, TYMP, TYMS, TYR, TYRP1, UBAC1, UBASH3A, UBE2F, UBE2I, UBE2M, UBE2S, UBE3A, UBE4A, UBQLN2, UCHL1, UCP2, UCP3, UGT1A,
UGT1A1, UGT1A4, UHRF1, ULK1, UMOD, UPK1A, UQCC1, USF1, USF2, USH1C, USH2A, USP19, USP2, USP22, USP26, USP36, UTS2, VANGL1, VAPB, VCAM1, VCL, VCP, VCX3A, VDR, VEGFA,
VGF, VHL, VIL1, VIM, VIP, VKORC1, VPS13A, VPS28, VPS54, VSX2, VTCN1, VWF, WDR62, WFS1, WNK3, WNT3A, WNT4, WNT5A, WNT9A, WRN, WT1, WTAP, WWC1, WWOX, XBP1,
XCE, XCL1, XCR1, XDH, XIAP, XPA, XPC, XPO1, XRCC1, XRCC2, XRCC6, YBX1, YBX2, YRDC, YWHAB, YWHAH, YWHAQ, YY1, ZAP70, ZBP1, ZBTB3, ZBTB7A, ZC3H12A, ZEB1, ZEB2,
ZFHX3, ZFYVE21, ZFYVE26, ZIC2, ZKSCAN3, ZMAT3, ZMYM2, ZNF148, ZNF365, ZNF804A
